Midi_439, allen brain
Homo sapiens, Human Reference Atlas ASCT+B tables

Located in: brain
Organ: allen brain
References: Siletti, Kimberly et al. 2022. "Transcriptomic diversity of cell types across the adult human brain." bioRxiv. https://doi.org/10.1101/2022.10.12.511898; https://doi.org/10.1101/2022.10.12.511898

Gene markers (4):
- LINC02055 (long independently transcribed non-coding RNA 2055)
- OTX2-AS1 (OTX2 antisense RNA 1)
- PRSS12 (serine protease 12)
- SEMA3C (semaphorin 3C)
